Organism: Homo sapiens
Source: DSigDB
Evidence: Therapeutic Target Database

Inhibitor (4):
- DRD3 (dopamine receptor D3)
- DRD4 (dopamine receptor D4)
- SCN1A (sodium voltage-gated channel alpha subunit 1)
- SCN3A (sodium voltage-gated channel alpha subunit 3)

Compound: CHEMBL444309
